symptomatic form of X-linked centronuclear myopathy in female carriers
Homo sapiens, GenCC gene-disease validity submissions

Identifier: MONDO:0035826

Genes (1):
- MTM1 (myotubularin 1): supportive (x-linked recessive, Orphanet) PMID:15883335
